Gene list: Hereditary Macular Coloboma
Species: Homo sapiens
Database: Harmonizome dataset DisGeNET Gene-Disease Associations
Link: https://www.disgenet.org/browser/0/1/0/C1852767
Set type: disease
Association: gene-disease associations curated from genetic association studies
Measurement: genetic association by data aggregation from genome-wide association and other genetic association studies

Genes (11):
- ABCB6 (ATP binding cassette subfamily B member 6 (LAN blood group))
- CLDN19 (claudin 19)
- DHX38 (DEAH-box helicase 38)
- FZD4 (frizzled class receptor 4)
- FZD5 (frizzled class receptor 5)
- LCA5 (lebercilin LCA5)
- NMNAT1 (nicotinamide nucleotide adenylyltransferase 1)
- NOD2 (nucleotide binding oligomerization domain containing 2)
- PAX6 (paired box 6)
- PRPS1 (phosphoribosyl pyrophosphate synthetase 1)
- SALL2 (spalt like transcription factor 2)
